# Liver-L2-DC1

Organism: Homo sapiens
Source: Enrichr library Azimuth 2023
Set type: marker genes of a cell type
Resource: https://azimuth.hubmapconsortium.org/

Genes (9):
CD74, CLEC9A, CPVL, CST3, HLA-DQA1, HLA-DQB1, LGALS2, SNX3, TACSTD2
